Organism: Homo sapiens
Source: Harmonizome dataset HMDB Metabolites of Enzymes
Set type: metabolite
Association: protein-metabolite associations by manual literature curation
Measurement: association by literature curation

Genes (34):
APOA1 APOA4 APOA5 APOB APOC3 APOE CD36 CEL CES1 CETP CPT1A CPT1B CPT2 DGAT1 DGAT2 LIPA LIPC LIPE LIPF LIPG LPL MGLL MOGAT1 MOGAT2 MOGAT3
MTTP P4HB PLB1 PNLIP PNLIPRP1 PNLIPRP2 PNPLA3 PNPLA4 SLC27A1

Set: TG(22:2(13Z,16Z)/22:5(7Z,10Z,13Z,16Z,19Z)/22:6(4Z,7Z,10Z,13Z,16Z,19Z))
Link: http://www.hmdb.ca/metabolites/HMDB54619
